# brk (brinker)

Organism: Drosophila melanogaster
Source: TransmiR v3, literature

Repressed microRNAs (1):
- dme-bantam: PMID 21238929
